Organism: Homo sapiens
Source: Human Phenotype Ontology gene annotations

Genes with this phenotype in their diseases (1):
- YWHAZ (tyrosine 3-monooxygenase/tryptophan 5-monooxygenase activation protein zeta): Popov-Chang syndrome (OMIM:618428, 1/1)

Phenotype: Abnormality of the maxillary sinus
An abnormality of the maxillary sinus, one of the mucosa-lined, normally air-filled paranasal sinuses of the bones of the skull. The maxillary sinus is located within the skeleton of the midface, lateral to the nasal cavity.
Identifier: HP:0430023
Synonyms: Abnormality of the antrum of Highmore; Abnormality of the maxillary antrum; Abnormality of the upper jaw sinus
Parent terms: is a Abnormal paranasal sinus morphology
